Organism: Danio rerio
Source: FishEnrichr library Phenotype GeneRIF
Set type: genes linked to the term through PubMed papers that mention both

Genes (11):
acvr1l, atp2b1a, fam20b, gpc4, ihha, kdm6ba, kdm6bb, wls, wnt5b, wnt9a, xylt1

Set: endochondral bone
